arterial tortuosity syndrome
Caenorhabditis elegans, Alliance of Genome Resources disease annotations

A connective tissue disease that is characterized by elongation and generalized tortuosity of the major arteries including the aorta.

Identifier: DOID:0050645
Synonyms: arterial tortuosity; ATS; SLC2A10-RELATED CONDITION
Parent terms: is a syndrome; is a connective tissue disease; is a Vascular Malformations; is a Joint Instability; is a Genetic Skin Diseases
Evidence codes: IEA electronic annotation

Associated genes (1):
- mus-81 (Crossover junction endonuclease MUS81): implicated via orthology, IEA based on Mus81 (Mmu)
